Organism: Homo sapiens
Source: DISEASES (Jensen lab), knowledge channel; confidence from 1 to 5

Genes annotated directly (1):
- DYSF (dysferlin): confidence 3, AmyCo | confidence 5, MedlinePlus | confidence 4, UniProtKB-KW

Genes annotated directly: confidence 5, MedlinePlus (6):
- DUX4 (double homeobox 4)
- SMCHD1 (structural maintenance of chromosomes flexible hinge domain containing 1)
- PABPN1 (poly(A) binding protein nuclear 1)
- MYH7 (myosin heavy chain 7)
- CNBP (CCHC-type zinc finger nucleic acid binding protein)
- DMPK (DM1 protein kinase)

Genes annotated directly: confidence 5, MedlinePlus | confidence 4, UniProtKB-KW (41):
ANO5 B3GALNT2 B4GAT1 CAPN3 COL6A1 COL6A2 COL6A3 CRPPA DAG1 DNAJB6 EMD FHL1 FKRP FKTN GMPPB HNRNPDL LAMA2 LARGE1 LMNA PLEC POGLUT1 POMGNT1 POMGNT2 POMK POMT1
POMT2 POPDC1 POPDC3 RXYLT1 SGCA SGCB SGCD SGCG SYNE1 SYNE2 TCAP TMEM43 TNPO3 TRAPPC11 TRIM32 TTN

Genes annotated directly: confidence 4, UniProtKB-KW (21):
BET1 CAV3 CHKB COL12A1 DES DPM1 DPM2 DPM3 GGPS1 GIPC1 GOSR2 HMGCR INPP5K ITGA7 JAG2 LIMS2 MYOT PYROXD1 SNUPN TOR1AIP1 TRIP4

Term: ICD10:G71
